mitochondrial protein catabolic process
Macaca mulatta, Gene Ontology annotations

The chemical reactions and pathways resulting in the breakdown of a mitochondrial protein. This process is necessary to maintain the healthy state of mitochondria and is thought to occur via the induction of an intramitochondrial lysosome-like organelle that acts to eliminate the damaged oxidised mitochondrial proteins without destroying the mitochondrial structure.

Identifier: GO:0035694
Synonyms: catabolism of mitochondrial protein; degradation of damaged mitochondrial protein
Parent terms: is a protein catabolic process; part of mitochondrion organization
Aspect: biological process
Evidence codes: IBA biological aspect of ancestor; IEA electronic annotation

Genes annotated directly (1):
- SPATA18 (spermatogenesis associated 18): involved in, IEA; IBA

Genes annotated directly: involved in, IEA (4):
- AFG1L (AFG1 like ATPase)
- BNIP3L (BCL2 interacting protein 3 like)
- LONP1 (lon peptidase 1, mitochondrial)
- YME1L1 (YME1 like 1 ATPase)
